# regulation of calcium ion transmembrane transport via high voltage-gated calcium channel

Organism: Sus scrofa
Source: Gene Ontology annotations
Aspect: biological process
Evidence codes: IBA biological aspect of ancestor; IEA electronic annotation; ISS sequence or structural similarity

Any process that modulates the frequency, rate or extent of generation of calcium ion transmembrane transport via high voltage-gated calcium channel.

Genes annotated directly (3):
- CACNA2D1 (calcium voltage-gated channel auxiliary subunit alpha2delta 1): involved in, IEA
- CACNG6 (calcium voltage-gated channel auxiliary subunit gamma 6): involved in, IBA
- CACNG1 (calcium voltage-gated channel auxiliary subunit gamma 1): involved in, ISS; IBA

Identifier: GO:1902514
Parent terms: is a regulation of calcium ion transmembrane transport
Regulates: regulates calcium ion transmembrane transport via high voltage-gated calcium channel
